# Ectromelia virus ERPV holliday junction resolvase

Organism: Homo sapiens
Source: Enrichr library Virus-Host PPI P-HIPSTer 2020
Set type: human proteins that interact, or are predicted to interact, with a virus or viral protein
Resource: http://phipster.org/

Genes (16):
YWHAZ STAT3 GRB2 ATM CTNNB1 YWHAQ CD8A SRC YWHAH SFN YWHAG LILRB1 CSNK2A1 STAT1 YWHAE YWHAB
